Disease: autoimmune interstitial lung, joint, and kidney disease
Species: Mus musculus
Database: Rat Genome Database disease ontology annotations
Description: An autoimmune disease that is characterized by interstitial lung disease, inflammatory arthritis, and immune complex-mediated renal disease and that has material basis in heterozygous mutation in the COPA gene on chromosome 1q23.
Identifier: DOID:0081242
Synonyms: AILJK; autoimmune interstitial lung disease-arthritis syndrome; autoinflammation and autoimmunity, systemic with immune dysregulation; COPA-RELATED CONDITION; COPA syndrome
Parent terms: is a autosomal dominant disease; is a interstitial lung disease; is a autoimmune disease; is a kidney disease; is a primary immunodeficiency disease; is a arthritis
Evidence codes: IAGP association of genotype and phenotype; ISO sequence orthology

Genes annotated directly (2):
- Copa (coatomer protein complex subunit alpha): IAGP from MouseDO; ISO from OMIM; ISO from ClinVar PMID:17576681
- Oas2 (2'-5' oligoadenylate synthetase 2): ISO from OMIM
